mir106a
Homo sapiens, Harmonizome dataset GeneRIF Biological Term Annotations

Set type: biological term
Association: gene-biological term associations from literature-supported statements describing functions of genes
Measurement: association by literature curation

Genes (19):
- E2F1 (E2F transcription factor 1)
- SP1 (Sp1 transcription factor)
- IL10 (interleukin 10)
- EGR1 (early growth response 1)
- MIR125B2 (microRNA 125b-2)
- RBL2 (RB transcriptional corepressor like 2)
- TGFBR2 (transforming growth factor beta receptor 2)
- MIR20A (microRNA 20a)
- MCL1 (MCL1 apoptosis regulator, BCL2 family member)
- MIR591 (microRNA 591)
- SLC2A3 (solute carrier family 2 member 3)
- MIR125B1 (microRNA 125b-1)
- MIR106A (microRNA 106a)
- RB1 (RB transcriptional corepressor 1)
- TNF (tumor necrosis factor)
- TIMP2 (TIMP metallopeptidase inhibitor 2)
- MIR143 (microRNA 143)
- FAS (Fas cell surface death receptor)
- MIR17 (microRNA 17)
